Organism: Mus musculus
Source: Gene Ontology annotations
Aspect: cellular component
Evidence codes: IEA electronic annotation; ISO sequence orthology

Genes annotated directly (2):
- Ap2b1 (adaptor-related protein complex 2, beta 1 subunit): part of, IEA; ISO
- Lrrn3 (leucine rich repeat protein 3, neuronal): part of, ISO

Genes annotated directly: part of, IEA (11):
Ap3b1, Ap3m2, Ap2a1, Ap1b1, Ap1m1, Ap2m1, Ap4m1, Ap1m2, Ap2a2, Ap3m1, Ap4b1

Further genes annotated to more specific terms (17):
Eps15, Ap1g2, Ap1s2, Btbd8, Ston2, Ap2s1, Ap1g1, Snap91, Ap1s3, Clba1, Sgip1, Oca2, Ston1, Aftph, Ap1s1, Slc18a3, Tbc1d5

GO term: clathrin adaptor complex
A membrane coat adaptor complex that links clathrin to a membrane.
Identifier: GO:0030131
Parent terms: is a AP-type membrane coat adaptor complex; part of clathrin coat
Child terms with annotated genes: AP-1 adaptor complex (13); AP-2 adaptor complex (13)
